Gene set: abnormal gonadal fat pad morphology
Species: Mus musculus (genes given as human orthologs)
Database: Harmonizome dataset MPO Gene-Phenotype Associations
Description: any structural anomaly of the encapsulated adipose tissue associated with the ovaries or testes (Mammalian Phenotype Ontology, MP_0005335)
Link: http://www.informatics.jax.org/searches/Phat.cgi?id=MP:0005335
Set type: phenotype
Association: gene-phenotype associations from phenotyping studies of knockout mice
Measurement: association by various assays depending on phenotype

Genes (57):
MMP19 RMI1 ATXN2 SELENOM LEP OMA1 PGF CCL13 G0S2 CSF2 ARRDC3 FGF21 LEPR RBL1 SLC30A5 KLF3 SAMD4A CEBPB CSPG4 FTO ESR1 PPARG GFRA2 ASIP AQP7
PHF2 SIK3 NPY1R PYY PPARGC1B ANGPTL3 CAV1 GPR12 MAPK8 PRCP NCOR1 CHRM3 INSIG1 EIF4EBP1 CIDEC PNPLA2 GPAM BSCL2 IL1R1 CYP19A1 PLVAP PNRC2 BAG3 ADIPOR2 PDE3B
GCGR MBD5 PPARA SLC2A4 PPARD POMC CEBPA
